Organism: Homo sapiens
Source: miEAA, GO Annotations indirect mature

microRNAs (643):
hsa-let-7a-5p, hsa-let-7b-5p, hsa-let-7d-3p, hsa-let-7d-5p, hsa-let-7f-2-3p, hsa-miR-1-3p, hsa-miR-101-3p, hsa-miR-103a-2-5p, hsa-miR-103a-3p, hsa-miR-106b-5p, hsa-miR-107, hsa-miR-1183, hsa-miR-1184, hsa-miR-1185-1-3p, hsa-miR-1185-2-3p, hsa-miR-1205, hsa-miR-1207-5p, hsa-miR-122-5p, hsa-miR-1224-3p, hsa-miR-1225-3p, hsa-miR-1226-3p, hsa-miR-1228-3p, hsa-miR-1229-3p, hsa-miR-1233-5p, hsa-miR-1236-3p,
hsa-miR-1238-3p, hsa-miR-124-3p, hsa-miR-1247-5p, hsa-miR-1249-5p, hsa-miR-1250-3p, hsa-miR-1255b-2-3p, hsa-miR-125a-3p, hsa-miR-125b-5p, hsa-miR-126-5p, hsa-miR-1260a, hsa-miR-1260b, hsa-miR-1262, hsa-miR-1267, hsa-miR-1273h-5p, hsa-miR-1277-5p, hsa-miR-1278, hsa-miR-128-3p, hsa-miR-1281, hsa-miR-1285-3p, hsa-miR-1285-5p, hsa-miR-129-1-3p, hsa-miR-129-2-3p, hsa-miR-129-5p, hsa-miR-1293, hsa-miR-1297,
hsa-miR-1299, hsa-miR-1303, hsa-miR-1304-3p, hsa-miR-1304-5p, hsa-miR-1305, hsa-miR-1307-3p, hsa-miR-130b-5p, hsa-miR-1321, hsa-miR-1324, hsa-miR-133a-3p, hsa-miR-133b, hsa-miR-1343-5p, hsa-miR-136-5p, hsa-miR-137-3p, hsa-miR-140-3p, hsa-miR-142-3p, hsa-miR-142-5p, hsa-miR-143-5p, hsa-miR-144-3p, hsa-miR-147a, hsa-miR-148a-5p, hsa-miR-148b-3p, hsa-miR-149-3p, hsa-miR-149-5p, hsa-miR-150-5p,
hsa-miR-151a-5p, hsa-miR-151b, hsa-miR-153-5p, hsa-miR-1537-5p, hsa-miR-155-5p, hsa-miR-1587, hsa-miR-15a-3p, hsa-miR-15a-5p, hsa-miR-15b-5p, hsa-miR-16-1-3p, hsa-miR-16-5p, hsa-miR-17-3p, hsa-miR-17-5p, hsa-miR-181a-5p, hsa-miR-181b-5p, hsa-miR-181c-5p, hsa-miR-181d-5p, hsa-miR-1825, hsa-miR-183-3p, hsa-miR-183-5p, hsa-miR-185-5p, hsa-miR-186-5p, hsa-miR-1908-5p, hsa-miR-190a-3p, hsa-miR-1910-5p,
hsa-miR-1915-3p, hsa-miR-192-3p, hsa-miR-192-5p, hsa-miR-193b-3p, hsa-miR-194-3p, hsa-miR-194-5p, hsa-miR-195-5p, hsa-miR-196a-5p, hsa-miR-197-5p, hsa-miR-1976, hsa-miR-199a-5p, hsa-miR-199b-5p, hsa-miR-19a-3p, hsa-miR-19a-5p, hsa-miR-19b-1-5p, hsa-miR-19b-2-5p, hsa-miR-19b-3p, hsa-miR-200c-3p, hsa-miR-203a-3p, hsa-miR-203b-3p, hsa-miR-204-5p, hsa-miR-205-3p, hsa-miR-205-5p, hsa-miR-206, hsa-miR-208a-5p,
hsa-miR-208b-5p, hsa-miR-20a-5p, hsa-miR-20b-5p, hsa-miR-21-5p, hsa-miR-211-5p, hsa-miR-2116-3p, hsa-miR-2116-5p, hsa-miR-212-5p, hsa-miR-214-3p, hsa-miR-215-5p, hsa-miR-216a-3p, hsa-miR-216a-5p, hsa-miR-216b-5p, hsa-miR-218-5p, hsa-miR-22-3p, hsa-miR-22-5p, hsa-miR-221-3p, hsa-miR-224-5p, hsa-miR-2276-5p, hsa-miR-2355-3p, hsa-miR-2355-5p, hsa-miR-24-3p, hsa-miR-2467-5p, hsa-miR-25-5p, hsa-miR-26a-5p,
hsa-miR-26b-5p, hsa-miR-27a-3p, hsa-miR-27a-5p, hsa-miR-27b-3p, hsa-miR-296-3p, hsa-miR-296-5p, hsa-miR-29b-1-5p, hsa-miR-302a-5p, hsa-miR-302b-5p, hsa-miR-302d-5p, hsa-miR-3065-3p, hsa-miR-3065-5p, hsa-miR-3074-3p, hsa-miR-30a-3p, hsa-miR-30a-5p, hsa-miR-30b-3p, hsa-miR-30b-5p, hsa-miR-30c-1-3p, hsa-miR-30c-2-3p, hsa-miR-30c-5p, hsa-miR-30d-3p, hsa-miR-30d-5p, hsa-miR-30e-3p, hsa-miR-30e-5p, hsa-miR-31-5p,
hsa-miR-3121-3p, hsa-miR-3121-5p, hsa-miR-3122, hsa-miR-3123, hsa-miR-3124-3p, hsa-miR-3125, hsa-miR-3132, hsa-miR-3133, hsa-miR-3135b, hsa-miR-3140-3p, hsa-miR-3141, hsa-miR-3148, hsa-miR-3150a-3p, hsa-miR-3154, hsa-miR-3157-5p, hsa-miR-3158-5p, hsa-miR-3163, hsa-miR-3175, hsa-miR-3176, hsa-miR-3177-5p, hsa-miR-3179, hsa-miR-3183, hsa-miR-3185, hsa-miR-3187-5p, hsa-miR-3188,
hsa-miR-3190-5p, hsa-miR-3194-5p, hsa-miR-32-5p, hsa-miR-3201, hsa-miR-3202, hsa-miR-320a-3p, hsa-miR-320b, hsa-miR-320c, hsa-miR-323a-5p, hsa-miR-328-3p, hsa-miR-329-3p, hsa-miR-331-3p, hsa-miR-335-3p, hsa-miR-335-5p, hsa-miR-338-3p, hsa-miR-339-5p, hsa-miR-33a-5p, hsa-miR-33b-5p, hsa-miR-340-5p, hsa-miR-342-3p, hsa-miR-3606-3p, hsa-miR-3612, hsa-miR-3617-3p, hsa-miR-3619-3p, hsa-miR-3619-5p,
hsa-miR-362-3p, hsa-miR-3620-5p, hsa-miR-363-5p, hsa-miR-3646, hsa-miR-3652, hsa-miR-365a-5p, hsa-miR-365b-5p, hsa-miR-3662, hsa-miR-3667-3p, hsa-miR-3667-5p, hsa-miR-367-5p, hsa-miR-3672, hsa-miR-3675-5p, hsa-miR-3679-3p, hsa-miR-3680-3p, hsa-miR-3681-3p, hsa-miR-3686, hsa-miR-3689a-3p, hsa-miR-3689b-3p, hsa-miR-3689c, hsa-miR-3690, hsa-miR-3691-5p, hsa-miR-3692-3p, hsa-miR-3692-5p, hsa-miR-375-3p,
hsa-miR-376a-3p, hsa-miR-376b-3p, hsa-miR-376b-5p, hsa-miR-376c-5p, hsa-miR-377-3p, hsa-miR-377-5p, hsa-miR-380-5p, hsa-miR-383-3p, hsa-miR-3908, hsa-miR-3909, hsa-miR-3913-5p, hsa-miR-3916, hsa-miR-3922-3p, hsa-miR-3925-3p, hsa-miR-3925-5p, hsa-miR-3934-5p, hsa-miR-3941, hsa-miR-3943, hsa-miR-3974, hsa-miR-3975, hsa-miR-409-3p, hsa-miR-412-3p, hsa-miR-421, hsa-miR-424-5p, hsa-miR-4254,
hsa-miR-4256, hsa-miR-4270, hsa-miR-4273, hsa-miR-4274, hsa-miR-4278, hsa-miR-4279, hsa-miR-4281, hsa-miR-4282, hsa-miR-4284, hsa-miR-4286, hsa-miR-4287, hsa-miR-4291, hsa-miR-4292, hsa-miR-4300, hsa-miR-4306, hsa-miR-4310, hsa-miR-4313, hsa-miR-432-5p, hsa-miR-4320, hsa-miR-4328, hsa-miR-4421, hsa-miR-4423-5p, hsa-miR-4428, hsa-miR-4430, hsa-miR-4433a-5p,
hsa-miR-4441, hsa-miR-4445-5p, hsa-miR-4452, hsa-miR-4455, hsa-miR-4462, hsa-miR-4465, hsa-miR-4469, hsa-miR-448, hsa-miR-4480, hsa-miR-4483, hsa-miR-4487, hsa-miR-4492, hsa-miR-4496, hsa-miR-4498, hsa-miR-4499, hsa-miR-449b-3p, hsa-miR-450a-1-3p, hsa-miR-450b-3p, hsa-miR-450b-5p, hsa-miR-4511, hsa-miR-4519, hsa-miR-4524a-3p, hsa-miR-4524a-5p, hsa-miR-4524b-3p, hsa-miR-4524b-5p,
hsa-miR-4530, hsa-miR-4533, hsa-miR-4537, hsa-miR-4539, hsa-miR-454-3p, hsa-miR-4540, hsa-miR-455-3p, hsa-miR-4638-5p, hsa-miR-4643, hsa-miR-4644, hsa-miR-4650-3p, hsa-miR-4650-5p, hsa-miR-4652-3p, hsa-miR-4656, hsa-miR-4659a-3p, hsa-miR-4659b-3p, hsa-miR-4666a-5p, hsa-miR-4667-5p, hsa-miR-4669, hsa-miR-4675, hsa-miR-4677-5p, hsa-miR-4685-3p, hsa-miR-4686, hsa-miR-4690-3p, hsa-miR-4691-5p,
hsa-miR-4695-3p, hsa-miR-4695-5p, hsa-miR-4700-5p, hsa-miR-4701-3p, hsa-miR-4712-5p, hsa-miR-4713-5p, hsa-miR-4715-5p, hsa-miR-4716-3p, hsa-miR-4722-3p, hsa-miR-4723-3p, hsa-miR-4723-5p, hsa-miR-4724-5p, hsa-miR-4725-5p, hsa-miR-4726-3p, hsa-miR-4728-5p, hsa-miR-4729, hsa-miR-4731-5p, hsa-miR-4739, hsa-miR-4741, hsa-miR-4743-3p, hsa-miR-4743-5p, hsa-miR-4747-5p, hsa-miR-4750-3p, hsa-miR-4752, hsa-miR-4753-3p,
hsa-miR-4756-5p, hsa-miR-4757-5p, hsa-miR-4760-3p, hsa-miR-4763-3p, hsa-miR-4772-3p, hsa-miR-4772-5p, hsa-miR-4775, hsa-miR-4776-3p, hsa-miR-4778-3p, hsa-miR-4786-3p, hsa-miR-4791, hsa-miR-4795-3p, hsa-miR-4795-5p, hsa-miR-483-3p, hsa-miR-483-5p, hsa-miR-485-5p, hsa-miR-491-5p, hsa-miR-493-5p, hsa-miR-494-3p, hsa-miR-495-3p, hsa-miR-497-3p, hsa-miR-497-5p, hsa-miR-498-5p, hsa-miR-5001-5p, hsa-miR-5002-5p,
hsa-miR-5007-3p, hsa-miR-5007-5p, hsa-miR-500a-5p, hsa-miR-500b-3p, hsa-miR-501-5p, hsa-miR-5011-5p, hsa-miR-503-5p, hsa-miR-504-3p, hsa-miR-504-5p, hsa-miR-505-3p, hsa-miR-505-5p, hsa-miR-507, hsa-miR-5089-5p, hsa-miR-5090, hsa-miR-510-3p, hsa-miR-513a-3p, hsa-miR-513a-5p, hsa-miR-513c-3p, hsa-miR-515-5p, hsa-miR-5187-3p, hsa-miR-5189-5p, hsa-miR-5190, hsa-miR-5192, hsa-miR-5193, hsa-miR-5196-3p,
hsa-miR-5196-5p, hsa-miR-5197-3p, hsa-miR-519d-3p, hsa-miR-519e-5p, hsa-miR-524-3p, hsa-miR-525-3p, hsa-miR-532-3p, hsa-miR-541-5p, hsa-miR-548ac, hsa-miR-548ae-3p, hsa-miR-548ah-3p, hsa-miR-548aj-3p, hsa-miR-548am-3p, hsa-miR-548aq-3p, hsa-miR-548as-3p, hsa-miR-548b-3p, hsa-miR-548bb-3p, hsa-miR-548c-3p, hsa-miR-548d-3p, hsa-miR-548h-3p, hsa-miR-548j-3p, hsa-miR-548x-3p, hsa-miR-548z, hsa-miR-551b-5p, hsa-miR-557,
hsa-miR-5571-5p, hsa-miR-5581-3p, hsa-miR-5582-3p, hsa-miR-5584-3p, hsa-miR-5587-5p, hsa-miR-5589-5p, hsa-miR-5590-3p, hsa-miR-5591-5p, hsa-miR-563, hsa-miR-564, hsa-miR-5685, hsa-miR-5688, hsa-miR-5697, hsa-miR-5698, hsa-miR-5699-3p, hsa-miR-574-5p, hsa-miR-586, hsa-miR-590-3p, hsa-miR-603, hsa-miR-6071, hsa-miR-6083, hsa-miR-6086, hsa-miR-609, hsa-miR-612, hsa-miR-6124,
hsa-miR-6126, hsa-miR-6128, hsa-miR-613, hsa-miR-615-3p, hsa-miR-616-5p, hsa-miR-617, hsa-miR-634, hsa-miR-641, hsa-miR-642a-5p, hsa-miR-646, hsa-miR-6499-3p, hsa-miR-650, hsa-miR-6501-5p, hsa-miR-6510-5p, hsa-miR-6513-3p, hsa-miR-6513-5p, hsa-miR-6516-5p, hsa-miR-658, hsa-miR-660-3p, hsa-miR-663a, hsa-miR-665, hsa-miR-670-3p, hsa-miR-670-5p, hsa-miR-6721-5p, hsa-miR-6726-5p,
hsa-miR-6727-3p, hsa-miR-6728-3p, hsa-miR-6728-5p, hsa-miR-6731-5p, hsa-miR-6732-5p, hsa-miR-6734-3p, hsa-miR-6736-3p, hsa-miR-6736-5p, hsa-miR-6739-3p, hsa-miR-6741-5p, hsa-miR-6742-3p, hsa-miR-6744-3p, hsa-miR-6745, hsa-miR-6747-3p, hsa-miR-6748-3p, hsa-miR-6749-3p, hsa-miR-6751-5p, hsa-miR-6752-5p, hsa-miR-6754-3p, hsa-miR-6754-5p, hsa-miR-6755-5p, hsa-miR-6756-5p, hsa-miR-6757-3p, hsa-miR-676-3p, hsa-miR-6760-5p,
hsa-miR-6763-5p, hsa-miR-6764-5p, hsa-miR-6765-5p, hsa-miR-6766-5p, hsa-miR-6769b-3p, hsa-miR-6772-5p, hsa-miR-6773-3p, hsa-miR-6775-5p, hsa-miR-6776-3p, hsa-miR-6776-5p, hsa-miR-6778-5p, hsa-miR-6779-5p, hsa-miR-6780a-3p, hsa-miR-6780a-5p, hsa-miR-6785-5p, hsa-miR-6786-5p, hsa-miR-6787-3p, hsa-miR-6787-5p, hsa-miR-6788-5p, hsa-miR-6791-3p, hsa-miR-6791-5p, hsa-miR-6792-3p, hsa-miR-6794-5p, hsa-miR-6795-5p, hsa-miR-6797-5p,
hsa-miR-6799-5p, hsa-miR-6803-5p, hsa-miR-6805-5p, hsa-miR-6817-3p, hsa-miR-6818-5p, hsa-miR-6819-3p, hsa-miR-6825-5p, hsa-miR-6826-3p, hsa-miR-6829-3p, hsa-miR-6829-5p, hsa-miR-6832-3p, hsa-miR-6835-5p, hsa-miR-6837-3p, hsa-miR-6838-3p, hsa-miR-6838-5p, hsa-miR-6840-3p, hsa-miR-6842-5p, hsa-miR-6844, hsa-miR-6845-3p, hsa-miR-6852-3p, hsa-miR-6852-5p, hsa-miR-6859-5p, hsa-miR-6860, hsa-miR-6864-3p, hsa-miR-6864-5p,
hsa-miR-6867-5p, hsa-miR-6868-3p, hsa-miR-6870-5p, hsa-miR-6873-3p, hsa-miR-6873-5p, hsa-miR-6875-3p, hsa-miR-6877-3p, hsa-miR-6878-5p, hsa-miR-6879-3p, hsa-miR-6881-3p, hsa-miR-6883-5p, hsa-miR-6884-5p, hsa-miR-6887-3p, hsa-miR-6887-5p, hsa-miR-6888-5p, hsa-miR-6890-3p, hsa-miR-6890-5p, hsa-miR-6892-3p, hsa-miR-7106-5p, hsa-miR-7110-3p, hsa-miR-7110-5p, hsa-miR-7111-3p, hsa-miR-7111-5p, hsa-miR-7112-3p, hsa-miR-7114-5p,
hsa-miR-7156-5p, hsa-miR-7157-5p, hsa-miR-7158-3p, hsa-miR-7159-5p, hsa-miR-7160-3p, hsa-miR-744-3p, hsa-miR-744-5p, hsa-miR-7515, hsa-miR-761, hsa-miR-762, hsa-miR-764, hsa-miR-766-3p, hsa-miR-766-5p, hsa-miR-769-3p, hsa-miR-770-5p, hsa-miR-7977, hsa-miR-8055, hsa-miR-8056, hsa-miR-8064, hsa-miR-8080, hsa-miR-8085, hsa-miR-8089, hsa-miR-8485, hsa-miR-873-3p, hsa-miR-874-5p,
hsa-miR-875-3p, hsa-miR-877-3p, hsa-miR-877-5p, hsa-miR-887-5p, hsa-miR-889-3p, hsa-miR-9-5p, hsa-miR-920, hsa-miR-922, hsa-miR-92a-2-5p, hsa-miR-92a-3p, hsa-miR-92b-3p, hsa-miR-93-3p, hsa-miR-93-5p, hsa-miR-936, hsa-miR-938, hsa-miR-939-5p, hsa-miR-9500, hsa-miR-98-5p

microRNA set: presynaptic membrane (GO:0042734)
